Organism: Homo sapiens
Source: TFLink, small- and large-scale evidence

Targets (49):
ACER3, ALDOA, ANGPTL6, AP1S3, AURKB, BORCS6, C6orf141, COPS3, COQ10A, CWC25, DAGLB, DHTKD1, DRC2, EXOSC2, FCHO2, FES, FMN2, FRMD7, GALNTL5, GIT2, GLG1, GXYLT2, HAPLN2, HEBP2, KAT8,
LUZP1, MED21, MTFMT, MTO1, NLE1, NOL6, QSER1, RND1, RORA, RPL36, SDC4, SH2B3, SLC6A1, SPATS2L, STX4, SYCE2, TMEM98, TNFRSF10B, TNFRSF12A, TRIM15, TTC1, TTLL13, WNT8A, ZNF675

Transcription factor: ZNF433 (zinc finger protein 433)
